Transcription factor: ZNF536 (zinc finger protein 536)
Species: Homo sapiens
Database: ChEA3 tissue library, retina
Content: genes co-expressed with the factor in samples of this tissue

Co-expressed genes (300):
BRWD1, ZNF772, ZNF606, WNK3, GPM6B, ZNF880, PCYT1B, NLGN4X, CHD6, DYRK1A, ZNF254, ZNF577, TTYH1, ZNF418, ZNF253, ZNF737, SALL3, ITSN1, MYT1, KCTD15, ZDHHC8BP, ZNF671, ZNF181, MTMR3, ZNF543,
ZNF780B, CIRBP, PAK3, TBX2, PNMA8A, CECR2, SPON1, PCMTD2, TRIB2, RYR1, LGI4, ZNF136, LETM1P2, ZNF844, ZNF91, LRRC49, PHLPP1, RHBDL3, GPRASP2, NAP1L3, TENM1, DOP1A, SLAIN1, ZNF709, GPRASP3,
MEGF10, NEXMIF, KIF1B, VSTM2B, ZNF132, PRKACB, MYO15B, ZNF586, EPB41L5, HERC1, DIPK1C, MCF2L, TIAM1, TRAK1, DSCAM, FAM168A, PMEPA1, TTBK2, GPRASP1, ZNF615, ZNF491, NRXN3, TMX4, PTPRT, CELF4,
ZNF432, VSX2, MGAT3, ZNF135, ZNF776, VASH1, CHD9, ZNF763, CADM2, CRHR1, PAK5, PCDH11X, SSX2IP, DENND4A, KDM5B, RGS8, FAM161A, ZNF540, NR2E3, TAFA5, AFF2, APC2, KDM6A, TXNDC16, ZNF134,
ADARB1, SMPD3, UNC13B, CLASP2, ATP9A, CNTNAP4, PRSS35, RABEP1, PTPN13, CLCP1, ANKS1A, MTURN, PREX1, SLC1A7, PDZD4, TRPV1, PPFIA2, TTC3, CNTN4, ZNF302, KDM3B, CACNG5, ZNF594, EPHA3, KIZ,
RD3L, GRIA1, KDR, BMAL1, ZSCAN18, CLCN4, GATB, MINAR1, ANKRD46, RHOT1, FOXO3, TCF4, KAT8, ATXN7L3B, SPG11, RGS16, MGARP, ZNF417, ASTN1, PCBP4, TUB, ATRX, PJA1, ZNF420, BTRC,
BTBD3, MSI2, FBXO21, ZFP14, EPB41, BTBD8, CKB, KAT2B, ANKRD12, ZNF516, KIF21A, TRIM9, TTC3P1, SNN, FAM219B, NETO1, KIFAP3, TNRC6C, EML1, SORCS2, TMCC1, DCLK2, DGCR6, MAP7, LONRF2,
KCTD7, ZFP3, PPP1R16B, HEATR5B, TSPOAP1, PEG3, GRIA4, MARCHF1, C3orf70, AP005242.1, VIPR2, SETBP1, MYO9A, EML5, MAP2, ATCAY, CASTOR3P, CRKL, CHN2, AGO4, DENND5B, PRPSAP2, GRIA3, SYNDIG1, SYT9,
GRIK1, CFAP47, PROX1, KLC4, CLSTN3, EZH1, MSI1, ZNF24, NCOA2, SYP, SATB1, ADCY1, RASSF4, OLFM3, ABAT, ZNF211, CADM1, DLG4, RUFY3, SLC35F1, KIAA0232, YPEL2, SYT11, TSPAN3, CADPS,
ZIM2, IGF1R, SMIM10L2A, CACNA2D2, PLEKHM3, ZNF841, CRB1, ZNF14, SUGP2, GRB10, IGSF9, NRIP1, PPM1A, CA10, FGD4, RP5-1028K7.3, AGAP1, ATOSA, ZNF555, ESRRG, TJP2, TRIM2, RSBN1, RALGAPA1, BRD10,
BPTF, RSBN1L, ADGRL1, GEMIN8P3, ZNF627, CHD5, RORA, CAMSAP1, SAR1AP4, NSG2, FBXO3, FBXL5, DRC3, ZIK1, PPP1R9A, UBR3, CDH20, GPBP1, LAMTOR3, RP3-389A20.5, DUSP26, GTF2IRD2B, GABRB3, BLTP1, RAX2,
LRRC37B, IFT88, KCNA5, AMY2B, COX20, CADM3, IGSF11, NBEA, PCARE, LAMP5, SOX8, C1QTNF3, LRRC37A2, ZNF609, SEPTIN6, REPS1, PLCH1, CACNA1F, TCP10L, DLG2, TERF2IP, NT5C2, SCAF8, ZNF747, SHROOM2
